# DA neuron(WBbt:0005278)

Organism: Caenorhabditis elegans
Source: WormEnrichr library Anatomic Associations WormBase 2018
Set type: genes associated with an anatomical structure

Genes (76):
- nlg-1 (Carboxylesterase type B domain-containing protein;Neuroligin-1)
- unc-9 (Innexin;Innexin unc-9)
- plx-1 (Sema domain-containing protein)
- gpr-158 (G-protein coupled receptors family 3 profile domain-containing protein)
- acc-4 (Acetylcholine-gated ion channel acc-4;Ligand-Gated ion Channel)
- unc-53 (Adapter protein unc-53;Calponin-homology (CH) domain-containing protein)
- tsp-7 (Tetraspanin)
- enu-3.1 (ENhancer of Uncoordination)
- pak-1 (Serine/threonine-protein kinase pak-1)
- lin-4 (ncRNA)
- unc-129 (BMP-like protein unc-129)
- unc-8 (Degenerin unc-8)
- lin-52 (Protein lin-52)
- tig-2 (TGF-beta family profile domain-containing protein)
- ccdc-149 (Coiled-coil domain-containing protein 149)
- ceh-17 (Homeobox protein ceh-17)
- acr-12 (AcetylCholine Receptor)
- coq-8 (Atypical kinase coq-8, mitochondrial)
- efn-2 (Ephrin RBD domain-containing protein)
- nlp-21 (Neuropeptide-Like Protein)
- mig-13 (Abnormal cell migration protein 13)
- sng-1 (Synaptogyrin homolog 1)
- mig-1 (Frizzled-4)
- ptl-1 (Microtubule-associated protein)
- acr-14 (AcetylCholine Receptor)
- mrp-7 (Multidrug resistance protein mrp-7)
- nanp-1 (Phosphoglycolate phosphatase)
- ceh-16 (Homeobox protein engrailed-like ceh-16)
- inx-7 (Innexin;Innexin-7)
- sphk-1 (Sphingosine kinase 1)
- syg-1 (Ig-like domain-containing protein;Synaptogenesis protein syg-1)
- rpy-1 (43 kDa receptor-associated protein of the synapse homolog)
- trp-1 (Transient receptor ion channel domain-containing protein;Transient-receptor-potential-like protein)
- inx-3 (Innexin-3)
- smf-3 (NRAMP-like transporter smf-3)
- glr-4 (GLutamate Receptor family (AMPA))
- ncam-1 (NCAM (neural cell adhesion molecule) homolog)
- F55C12.4 (uncharacterized protein)
- crim-1 (Cysteine-rich motor neuron 1 protein;Cysteine-rich motor neuron 1 protein-like)
- unc-40 (Netrin receptor unc-40)
- ser-2 (G-protein coupled receptors family 1 profile domain-containing protein;Tyramine receptor Ser-2)
- sra-36 (G_PROTEIN_RECEP_F1_2 domain-containing protein)
- syg-2 (Nephrin;Synaptogenesis protein syg-2)
- sec-24.2 (uncharacterized protein)
- unc-17 (Vesicular acetylcholine transporter unc-17)
- rig-6 (Contactin rig-6)
- mab-9 (T-box protein 12)
- mec-12 (Detyrosinated tubulin alpha-3 chain)
- lgc-46 (putative ligand-gated ion channel 46)
- itr-1 (Inositol 1,4,5-trisphosphate receptor itr-1)
- lin-14 (Protein lin-14)
- twk-7 (TWiK family of potassium channels protein 7)
- unc-4 (Homeobox protein unc-4)
- tba-1 (Tubulin alpha chain)
- riok-1 (Serine/threonine-protein kinase RIO1)
- cwn-1 (Protein Wnt-1)
- avr-15 (Ig-like domain-containing protein;Neurotransmitter-gated ion-channel transmembrane domain-containing protein)
- cho-1 (High-affinity choline transporter 1)
- lgc-35 (Gamma-aminobutyric acid receptor subunit beta)
- unc-5 (Netrin receptor unc-5)
- ace-2 (Carboxylic ester hydrolase)
- acr-2 (Acetylcholine receptor subunit beta-type acr-2)
- unc-77 (Sodium leak channel NALCN)
- unc-3 (Transcription factor unc-3)
- wrk-1 (Ig-like domain-containing protein)
- unc-63 (Acetylcholine receptor subunit alpha-type unc-63)
- gst-1 (Glutathione S-transferase P)
- dbl-1 (Protein dbl-1)
- rig-4 (Protein sidekick homolog)
- cfi-1 (AT-rich interactive domain-containing protein cfi-1)
- fmi-1 (Cadherin EGF LAG seven-pass G-type receptor fmi-1)
- flp-11 (SPLDEEDFAPESPLQ-amide)
- unc-32 (V-type proton ATPase 116 kDa subunit a 1)
- acr-15 (Acetylcholine receptor subunit alpha-type acr-15)
- kvs-4 (BTB domain-containing protein;putative voltage-gated potassium channel subunit kvs-4)
- ric-7 (CRAL-TRIO domain-containing protein;DUF1336 domain-containing protein;uncharacterized protein)
